Organism: Homo sapiens
Source: GTRD 20.06
Method: at least one ChIP-seq meta-cluster of the factor in the promoter, -1000 to +100 bp from the transcription start site

Bound genes (1):
GCNT3

Factor: IRX5 (iroquois homeobox 5)
